Organism: Rattus norvegicus
Source: Rat Genome Database disease ontology annotations
Evidence codes: ISO sequence orthology; ISS sequence or structural similarity

Genes annotated directly (1):
- Gli3 (GLI family zinc finger 3): ISO from OMIM; ISO from ClinVar PMID:10441342; ISO PMID:11978771; 5 more

Further genes annotated to more specific terms (1):
- Gli2 (GLI family zinc finger 2)

Disease: Pallister-Hall syndrome
A syndrome that is characterized by hypothalamic hamartoma, pituitary dysfunction, central polydactyly, and visceral malformations and has material basis in autosomal dominant heterozygous mutation in the GLI3 gene on chromosome 7p14.
Identifier: DOID:9248
Synonyms: CAVE complex; Cerebroacrovisceral Early Lethality Complex; Hypothalamic Hamartoblastoma, Hypopituitarism, Imperforate Anus, and Postaxial Polydactyly; Hypothalamic Hamartoblastoma Syndrome; hypothalamic hamartoblastoma syndromes; PHS
Parent terms: is a autosomal dominant disease; is a polydactyly; is a syndrome; is a hamartoma; is a hypothalamic neoplasm; is a Multiple Abnormalities
Child terms with annotated genes: Culler-Jones syndrome (1)
